Gene list: Motor Disorders
Species: Homo sapiens
Database: Enrichr library DisGeNET
Set type: genes associated with a disease
Resource: https://www.disgenet.org

Genes (9):
ATP1A3, CD4, CHAT, COL4A1, DNAH8, DRD3, NOVA1, SLC16A2, SLC2A1
